Gene set: PMC9533694-MOL2-16-3410-s005.xlsx-MSigDB C6 Oncogen Signature dn-Unnamed 1
Species: Homo sapiens
Database: Enrichr library Rummagene signatures
Study: PMC9533694
Set type: gene sets mined from supplementary tables of open-access papers
Resource: https://rummagene.com/

Labelled down (59):
CXCL12 NPY1R RAB31 BCORL1 SCIN PACSIN1 SHISA2 GNB4 B4GALNT1 BCL2 STAT6 TRIL CPAP ASS1 B3GALT5 PLXDC2 SOX11 SORCS1 SLC39A6 EFNB3 RAMP3 SPATA33 ELP2 HDAC9 CERS4
CCN5 TENM3 INSYN1 SYT12 GGT5 TMTC1 TIPE1 ANKRD39 ACER3 C6 REEP2 PDE10A SMARCD3 NES KCNJ3 THRA FREM2 MALRD1 CA12 AHRR ADRA2C RAMP1 FCGRT PMP22 EFHD1
RNF150 CFAP161 PLXNB3 MCOLN2 DOK1 MMP16 ANKS1B CLSTN2 SEMA3D
